Iva-His-Pro-Phe-His-Sta-Leu-Phe-NH2
Homo sapiens, Probes & Drugs

Targets (4):
- REN1: biochemical pActivity 7.89
- PGA: biochemical pActivity 7.57
- ACE (angiotensin I converting enzyme): biochemical pActivity 4.27
- CTSD (cathepsin D): biochemical pActivity 6.68
